# GOBP_NUCLEAR_TRANSCRIBED_MRNA_CATABOLIC_PROCESS_NON_STOP_DECAY

Organism: Mus musculus
Source: MSigDB 2026.2.Mm, GO biological process

nuclear-transcribed mRNA catabolic process, non-stop decay

Members (5):
Angel1, Exosc1, N4bp2, Pelo, Skic2

Exact source: GO:0070481
